Organism: Homo sapiens
Source: Harmonizome dataset GeneRIF Biological Term Annotations
Set type: biological term
Association: gene-biological term associations from literature-supported statements describing functions of genes
Measurement: association by literature curation

Genes (8):
IGF1R, IL1B, KCNJ2, MAPK8, PKD1, PKD2, PSEN1, THBS1

Set: filled
